Organism: Homo sapiens
Source: ChEA3, GTEx co-expression library
Content: the 300 genes whose expression follows the factor's most closely across GTEx samples

Co-expressed genes (300):
ASGR1 C8G SERPINF2 ASGR2 MST1 INHBE TFR2 SAA4 ORM2 GCKR C4BPB VTN A1BG APCS ITIH1 C8B SLC13A5 ITIH4 CYP8B1 LEAP2 SLC25A47 APOA2 F2 AGXT MASP2
SERPINA10 F9 C8A CPN2 GOLT1A F12 ITIH3 CPB2 DECR2 PROC SLC28A1 APOC2 HABP2 ABCB4 HPX CA5A ANGPTL3 AHSG APOH SLC17A9 PLGLB2 APOA5 MAT1A CFHR2 SLC17A2
F7 ANG HPD INHBC AMBP SERPINC1 THPO SMLR1 KNG1 APOC3 DHODH NPC1L1 ABCG5 SLC22A1 SERPINA6 GLTPD2 ABCC2 SLC27A5 SEPHS2 PLGLA ALDH8A1 XYLB A1CF ABCC6 ABCG8
CPS1 CYP2D6 C5 APOC1 SERPINA11 NAT2 GCGR C9 C3P1 RIPPLY1 HGFAC PLG ORM1 SLC22A7 PAH RDH16 APOM KDM8 HISLA LINC02037 HAO1 LINC02027 TM4SF5 PIPOX SERPIND1
CYP2E1 ITIH2 COLEC10 STEAP3 APOC4 SLC22A9 GC KMO HSD17B6 FUOM ASL AFM TDO2 BAAT ACOT12 EXOC3L4 PON3 ABCC6P1 F11 MBL2 GLDC SLC38A4 TTPA ST6GAL1 C4BPA
C2 TMPRSS6 NR1I3 CYP4F3 CYP2C9 LIPC LBP CFHR3 AMDHD1 LINC02362 HP SERPINA7 HRG CREB3L3 SHFL PON1 HMGCL SLC22A25 TMEM176A LINC01831 EHHADH KLKB1 FGL1 IGFALS EVA1A
SLC2A2 PLA2G12B HSD11B1 DPYS CFHR4 CP AZGP1P1 ALB FAM99B NAGS CYP4F11 SHMT1 ACSM2B APOF HPN G6PC1 DNAJC22 CYP4F2 SLC27A2 RBP4 ACSM5 LRG1 CFHR1 UGT2B4 ACSM2A
LPAL2 AKR1C4 LBX2 UPB1 APOA1 LINC02428 CLDN14 ACMSD FGG RTP3 FGB LINC02499 CFB DEPDC7 DMGDH KHK SPRYD4 GLYATL1 CFI CYP2D7 SEC14L4 SLCO1B1 CPN1 FTCD GYS2
FGA GLYCTK LINC01558 ITIH4-AS1 HGD HSD3B7 SLC16A13 SPP2 SCP2 NR1H4 TM4SF4 F13B LINC00574 LINC01909 MLXIPL PPP2R1B TIGD2 FMO3 LINC01370 HULC LPA GBP7 MTHFS TTC38 TMEM82
CFHR5 ADH6 RIDA GCHFR APOB PGLYRP2 SLC25A13 HPR CYP4A22 LINC01554 LRCOL1 BHMT2 TMEM176B AFMID SLC30A10 CYP2C8 CRP LINC01018 CYP27A1 TAT TMEM220 TTC39C SLC38A3 LINC00870 ACADSB
CYP4A11 PROX1 HAO2 DMRTA1 UROC1 NUGGC IGSF23 ZNF684 AGMO PROZ LINC01564 CYP2C18 NADK2 APOC1P1 ACOT4 TTC36 FAM99A LECT2 SLCO1B3 TTR ADRA1A DBH-AS1 SARDH PKLR EPO
LINC00939 SHBG ADH1A HNF1A HAAO FBP1 ADH4 TMEM220-AS1 ARMC6 LINC00907 SLC10A1 C6 CYP2A6 ARG1 AGXT2 AGT GGCX DCXR ABCB11 CES1 ACAA1 DHTKD1 DDTL SERPINA1 PRAP1

Transcription factor: ATF5 (activating transcription factor 5)
